GAD Gene-Disease Associations
Organism: Homo sapiens
Source: Harmonizome
Gene-disease associations curated from genetic association studies

thyroxine: STARD9
  An iodothyronine compound having iodo substituents at the 3-, 3'-, 5- and 5'-positions. (Chemical Entities of Biological Interest Ontology, CHEBI_30660)
aneuploidy; hypospadias: MAMLD1
  disease cluster belonging to disease group unknown (Genetic Association Database)
depression; neuroticism: SLC6A4
  disease cluster belonging to disease group psych (Genetic Association Database)
exceptional longevity: CETP, TSHB, TSHR
  disease cluster belonging to disease group aging (Genetic Association Database)
dystonia, focal: TOR1A
  disease cluster belonging to disease group neurological (Genetic Association Database)
intima-media thickness; carotid plaque: ITGA2
  disease cluster belonging to disease group metabolic (Genetic Association Database)
cjd: PRNP
bupropion pharmacokinetics: CYP2B6
  disease cluster belonging to disease group pharmacogenomic (Genetic Association Database)
barrett esophagus; gastroesophageal reflux: HLA-B
  disease cluster belonging to disease group unknown (Genetic Association Database)
methadone toxicity; etizolam pharmacokinetics: CYP2C19
  disease cluster belonging to disease group pharmacogenomic (Genetic Association Database)
temperament in 3-year-old infants: DRD4
  disease cluster belonging to disease group other (Genetic Association Database)
mycoses: TLR4
cerebrum: TRIM47, TRIM65
postnatal female survival: CFTR
  disease cluster belonging to disease group other (Genetic Association Database)
4-nitrophenol sulfation: SULT1A1
  disease cluster belonging to disease group metabolic (Genetic Association Database)
synaptogenesis and memory.: APOE
  disease cluster belonging to disease group other (Genetic Association Database)
hypertension; sleep apnea, obstructive; snoring: ACE
  disease cluster belonging to disease group cardiovascular (Genetic Association Database)
androgen insensitivity syndrome: AR
  A testicular disease and hermaphroditism that is characterized by the partial or complete inability of the cell to respond to androgens in individuals with a karyotype of 46,XY resulting in female physical traits but male genetic makeup. (Human Disease Ontology, DOID_4674)
vulvar carcinogenesis: IL1RN
  disease cluster belonging to disease group cancer (Genetic Association Database)
serotonin: MAOA, SLC6A4
  A primary amino compound that is the 5-hydroxy derivative of tryptamine. (Chemical Entities of Biological Interest Ontology, CHEBI_28790)
scleroderma; jaundice: HLA-A, HLA-DPB1, HLA-DQA1, HLA-DQB1, HLA-DRB1
  disease cluster belonging to disease group immune (Genetic Association Database)
granulomatosis, wegener's: PRTN3
  An autoimmune disease that is a vasculitis that is located_in lung, located_in kidney, located_in skin resulting from an autoimmune attack by antineutrophil cytoplasmic antibodies against small and medium-size blood vessels. (Human Disease Ontology, DOID_12132)
narcolepsy; cataplexy: HLA-DQB1
leprosy type: SLC11A1, VDR
  disease cluster belonging to disease group infection (Genetic Association Database)
betel-quid chewing: TP53
  disease cluster belonging to disease group cancer (Genetic Association Database)
rett syndrome: APOE, BDNF, CDKL5, MECP2
  A pervasive developmental disease that is a neurological and developmental disorder that mostly occurs in females and is caused_by a mutation on the MECP2 gene on the X chromosome. Infants with Rett syndrome seem to grow and develop normally at first, but then stop developing and even lose skills and abilities. (Human Disease Ontology, DOID_1206)
carpal tunnel syndrome;: CCL3
  OMIM mapping confirmed by DO. [SN]. (Human Disease Ontology, DOID_12169)
thyrotoxic periodic paralysis: CACNA1S, SCN4A, SCN5A
  Thyrotoxic periodic paralysis (TPP) is a rare neurological disease characterized by recurrent episodes of paralysis and hypokalemia during a thyrotoxic state. (Orphanet Rare Disease Ontology, Orphanet_79102)
retinoblastoma: DRD4, RB1
  A retinal cell cancer and malignant neoplasm of retina and neuroblastoma and neuroendocrine tumors that derives_from the tissues of the retina. (Human Disease Ontology, DOID_768)
diabetic polyneuropathy: SOD2, SOD3
